# positive regulation of cardiac muscle hypertrophy (GO:0010613)

Organism: Homo sapiens
Source: miEAA, GO Annotations mature

microRNAs (1):
hsa-miR-21-5p
